Organism: Drosophila melanogaster
Source: FlyBase phenotype annotations (phenotypic class, or the anatomical structure affected)

Genes whose perturbation gives this phenotype (3):
- rsh (radish): rsh<1> (third instar larval stage) PMID:21422168
- dnc (dunce): Pde4<dnc-1> (third instar larval stage) PMID:21422168
- rut (rutabaga): Adcy1<rut-1> (third instar larval stage) PMID:21422168

Phenotype: varicosity
